execution phase of apoptosis
Mus musculus, Gene Ontology annotations

A stage of the apoptotic process that starts with the controlled breakdown of the cell through the action of effector caspases or other effector molecules (e.g. cathepsins, calpains etc.). Key steps of the execution phase are rounding-up of the cell, retraction of pseudopodes, reduction of cellular volume (pyknosis), chromatin condensation, nuclear fragmentation (karyorrhexis), plasma membrane blebbing and fragmentation of the cell into apoptotic bodies. When the execution phase is completed, the cell has died.

Identifier: GO:0097194
Synonyms: execution phase of apoptotic process
Parent terms: is a cellular process; part of apoptotic process
Child terms with annotated genes: cellular component disassembly involved in execution phase of apoptosis (27); phosphatidylserine exposure on apoptotic cell surface (8)
Aspect: biological process
Evidence codes: IBA biological aspect of ancestor; IDA direct assay; IEA electronic annotation; IGI genetic interaction; IMP mutant phenotype; ISO sequence orthology; ISS sequence or structural similarity

Genes annotated directly (13):
- Npr2 (natriuretic peptide receptor 2): involved in, IMP PMID:25012822
- Pak2 (p21 (RAC1) activated kinase 2): acts upstream of or within, ISO
- Bbc3 (BCL2 binding component 3): involved in, IBA; IEA; ISO; ISS PMID:11463391
- Nfkbiz (nuclear factor of kappa light polypeptide gene enhancer in B cells inhibitor, zeta): involved in, IMP PMID:26776679
- Cideb (cell death-inducing DNA fragmentation factor, alpha subunit-like effector B): involved in, IDA PMID:9564035
- Aifm3 (apoptosis-inducing factor, mitochondrion-associated 3): involved in, ISS; IBA; ISO
- Madd (MAP-kinase activating death domain): involved in, IMP PMID:14735464; ISO
- Taok1 (TAO kinase 1): involved in, ISS; IEA; ISO
- Cidec (cell death-inducing DFFA-like effector c): involved in, ISS; ISO
- Akt1 (Akt serine/threonine kinase 1): acts upstream of or within, IDA PMID:12124386
- Casp8 (caspase 8): acts upstream of or within, ISO | involved in, IMP PMID:24813849; IMP PMID:24813850; ISS; IEA; 1 more
- Casp7 (caspase 7): acts upstream of or within, IGI with Casp3 (occurs in fibroblast) PMID:16469926; ISO | involved in, IBA; IEA; ISO
- Casp3 (caspase 3): acts upstream of or within, IMP (occurs in peripheral nervous system) PMID:11549719; IDA PMID:12124386; IDA PMID:12954857; IDA PMID:15456877; 1 more | involved in, IMP PMID:8934524; IBA; IEA; ISO

Genes annotated directly: involved in, IEA; ISO (4):
- Bax (BCL2-associated X protein)
- Cecr2 (CECR2, histone acetyl-lysine reader)
- Ctsd (cathepsin D)
- Stk24 (serine/threonine kinase 24)

Further genes annotated to more specific terms (35):
- Acin1 (apoptotic chromatin condensation inducer 1)
- Acvr1c (activin A receptor, type IC)
- Blcap (bladder cancer associated protein)
- Blvra (biliverdin reductase A)
- Bok (BCL2-related ovarian killer)
- Cck (cholecystokinin)
- Cd24a (CD24a antigen)
- Cdk5rap3 (CDK5 regulatory subunit associated protein 3)
- Col6a1 (collagen, type VI, alpha 1)
- Dedd2 (death effector domain-containing DNA binding protein 2)
- Dffa (DNA fragmentation factor, alpha subunit)
- Dffb (DNA fragmentation factor, beta subunit)
- Dicer1 (dicer 1, ribonuclease type III)
- Dnase1l3 (deoxyribonuclease 1-like 3)
- Dnase2a (deoxyribonuclease II alpha)
- Dnase2b (deoxyribonuclease II beta)
- Endog (endonuclease G)
- Ern2 (endoplasmic reticulum to nucleus signalling 2)
- Exog (exo/endonuclease G)
- Foxl2 (forkhead box L2)
- Gper1 (G protein-coupled estrogen receptor 1)
- Hnf1a (HNF1 homeobox A)
- Kdm4a (lysine (K)-specific demethylase 4A)
- Nme1 (NME/NM23 nucleoside diphosphate kinase 1)
- Plscr1 (phospholipid scramblase 1)
- Plscr2 (phospholipid scramblase 2)
- Sharpin (SHANK-associated RH domain interacting protein)
- Top2a (topoisomerase (DNA) II alpha)
- Trpc5 (transient receptor potential cation channel, subfamily C, member 5)
- Vps54 (VPS54 GARP complex subunit)
- Xkr4 (XK related 4)
- Xkr6 (XK related 6)
- Xkr7 (XK related 7)
- Xkr8 (XK related 8)
- Xkr9 (XK related 9)
